Organism: Homo sapiens
Source: Gene Ontology annotations
Aspect: cellular component
Evidence codes: IDA direct assay; IPI physical interaction

Genes annotated directly (3):
- GLRA1 (glycine receptor alpha 1): part of, IPI PMID:35526563
- GLRA3 (glycine receptor alpha 3): part of, IDA PMID:9677400
- GLRB (glycine receptor beta): part of, IDA PMID:11929858; IPI PMID:35526563

GO term: glycine-gated chloride channel complex
A protein complex that forms a transmembrane channel through which chloride ions may pass in response to glycine binding to the channel complex or one of its constituent parts.
Identifier: GO:0016935
Parent terms: is a chloride channel complex; is a plasma membrane protein complex
